Transcription factor: NFYC (nuclear transcription factor Y subunit gamma)
Species: Homo sapiens
Database: ChEA3 tissue library, skin
Content: genes co-expressed with the factor in samples of this tissue

Co-expressed genes (300):
CNTD1, AC025335.1, PDCD4, AADACL2, ZNF273, GIPC2, H3-3A, CTD-2287O16.1, TRA2A, SRSF2, CD1A, PCMTD1, OARD1, NPY1R, C11orf71, CH507-9B2.9, ID4, CD9, GABARAPL2, SIAH1, BCL11B, PHYHIPL, BPIFC, CLDN8, GLCCI1,
RABL2A, IQANK1, MEAF6, SRRM1, KMT2E, GLTP, MRFAP1L1, HIPK1, OTUD1, GATM, CCDC152, TFAP2C, RAB1A, RAB3D, MIR1199, SH3BP2, ANKRD46, RP11-569G9.7, CLEC2A, MAF, RP11-452N17.1, H3-3B, OTUD7A, BTC, TUSC1,
AXIN2, LDLRAD3, CD1E, TMPRSS11GP, PANK1, TET3, LRRC1, CA13, ZC2HC1A, MYB, RPL23, SLC22A5, RAB6A, NMNAT3, ENDOU, BCL11A, PROM2, RERGL, HAL, TPRG1, GRHL2, YTHDC1, SPAG16, NEBL, CTNNBIP1,
USP6, PREPL, KRT77, RAB14, SLC15A1, RP11-35D5.4, MAP4K5, UBE4B, LSM14A, PPP4R3A, PIK3C2B, IKZF5, NAP1L2, VANGL2, BMP7, SLC28A3, MAFB, MKRN1, SLC22A3, P2RY1, LRATD1, PEX11B, FBXW7, EGR3, NCCRP1,
MTMR11, UVSSA, VPS36, CLINT1, BCL6, ZBTB18, GATA3, TRIT1, NPTN, XK, GCH1, ARHGEF35, ZNF418, YTHDF1, PCDHB4, OR7E28P, DAPL1, CCL15-CCL14, ETV3, REEP1, CLCN3, ARGLU1, RAB40B, YTHDF2, CLPX,
CLDND1, CCL14, TSPAN13, BTBD16, DLG2, ZFAND6, ACADL, KIF21A, RCOR3, GAL3ST4, CDC37L1, GRIP1, MAT2B, MBIP, TNFRSF19, PLA2G4D, GJA1, LRIT2, TFAP2A, RTN1, AL928654.7, RALA, MBTD1, PPP1R2, FGFR2,
PLEKHF2, SLC19A2, NMU, KLRF2, TNFRSF13C, ZBTB43, CNTNAP3B, CPEB2, ZNF677, AQP3, AUTS2, PSMD5, PPP1R14C, PPP6C, MYLK4, P2RY14, MPP7, NFIB, HECA, NDUFA5, ALG13, NAB1, KLF5, C1orf210, WIF1,
KLK1, SRGAP2C, NHLH2, UBE2E2, FOXQ1, HLF, MYLIP, RIOX2, HEY2, C5orf46, NECTIN4, COIL, HOXA7, N4BP2L1, TUFT1, CSTA, ZRANB2, YPEL2, LRRC75A, MMD, MANSC1, EFNA5, L3MBTL4, KDM2B, CDX4,
RALYL, SPRY1, DLG5, POLR2M, TANC1, NEIL2, RNF149, SLC49A4, CHPT1, FAM153B, LAPTM4A, CTD-2290C23.1, RMND5A, MTHFD2L, KLF11, ZNF711, TTC32, PERP, MTND5P26, LCE5A, ITM2B, FAM135A, TMEM128, PGRMC2, STK24,
AFTPH, NFIA, ANGPTL5, TMEM9B, ELMOD1, GTF2IP1, HNRNPH1, ABI1, GAN, SLITRK2, NACA4P, FAM204A, IRF2BP2, KLF8, AC002310.17, RAB28, PRSS16, MTATP6P26, FAM153A, DEFB1, TTC22, RUNDC3B, FBXO3, AFF1, MAP3K1,
PLEKHA1, PPM1B, GSTA4, ANKRD62P1, AADAC, PTMA, CPEB3, SH3RF2, C1orf56, AC005351.1, CIRBP, SULT1E1, XG, SHTN1, CLDN16, IL22RA2, BRD3OS, ANO1, AC005251.3, GLB1L3, UNC5CL, IL33, CLEC5A, RAB11A, APCDD1,
INSYN2A, YTHDC2, RPS11, PTGDR, TSPAN8, PHF10, SMNDC1, UBE2B, SERPINB13, EEF1AKMT2, RP11-511I11.1, TULP4, RTN3, VBP1, GPBP1L1, ITM2A, EIF4E, FAM13C, CDC42SE2, SMIM14, HP1BP3, CILK1, RP1-278E11.3, ARL4A, TARDBP
